BL8868 (PRKCD)
Homo sapiens, Harmonizome dataset NURSA Protein Complexes

Set type: protein complex
Association: protein-protein complex associations by identification of protein in complex recovered using IP-MS
Measurement: protein complex by immuno-precipitation followed by mass spectrometry

Genes (53):
- HSP90AB1 (heat shock protein 90 alpha family class B member 1)
- ARMC9 (armadillo repeat containing 9)
- NPM1 (nucleophosmin 1)
- HSPA5 (heat shock protein family A (Hsp70) member 5)
- HSPA6 (heat shock protein family A (Hsp70) member 6)
- GATAD2B (GATA zinc finger domain containing 2B)
- GTF2I (general transcription factor IIi)
- NUCLEOLIN (nucleolin multifunctional protein)
- MAD1L1 (mitotic arrest deficient 1 like 1)
- ACTG2 (actin gamma 2, smooth muscle)
- TUBB2A (tubulin beta 2A class IIa)
- TLN1 (talin 1)
- USH2A (usherin)
- TCOF1 (treacle ribosome biogenesis factor 1)
- TUBB4B (tubulin beta 4B class IVb)
- RPS3 (ribosomal protein S3)
- RBBP7 (RB binding protein 7, chromatin remodeling factor)
- C4B (complement C4B (Chido/Rodgers blood group))
- HNRNPH1 (heterogeneous nuclear ribonucleoprotein H1)
- RFC2 (replication factor C subunit 2)
- NAT10 (N-acetyltransferase 10)
- DDX3Y (DEAD-box helicase 3 Y-linked)
- STK10 (serine/threonine kinase 10)
- RPL10A (ribosomal protein L10a)
- THEMIS (thymocyte selection associated)
- WNK4 (WNK lysine deficient protein kinase 4)
- TUBB6 (tubulin beta 6 class V)
- CAPRIN1 (cell cycle associated protein 1)
- EEF1G (eukaryotic translation elongation factor 1 gamma)
- EIF4A2 (eukaryotic translation initiation factor 4A2)
- DDX17 (DEAD-box helicase 17)
- DCD (dermcidin)
- TUBB (tubulin beta class I)
- RPS4X (ribosomal protein S4 X-linked)
- ACTG1 (actin gamma 1)
- NUMA1 (nuclear mitotic apparatus protein 1)
- TOP2A (DNA topoisomerase II alpha)
- TUBA1C (tubulin alpha 1c)
- TUBA3E (tubulin alpha 3e)
- MATR3 (matrin 3)
- VIM (vimentin)
- CHDH (choline dehydrogenase)
- RCBTB2 (RCC1 and BTB domain containing protein 2)
- KDM7A (lysine demethylase 7A)
- PARP1 (poly(ADP-ribose) polymerase 1)
- RPL7 (ribosomal protein L7)
- MKI67 (marker of proliferation Ki-67)
- HSPA12A (heat shock protein family A (Hsp70) member 12A)
- DDX39A (DExD-box helicase 39A)
- KNSTRN (kinetochore localized astrin (SPAG5) binding protein)
- LMNA (lamin A/C)
- EEF1A1 (eukaryotic translation elongation factor 1 alpha 1)
- HSPA8 (heat shock protein family A (Hsp70) member 8)
